Organism: Homo sapiens
Source: Harmonizome dataset HMDB Metabolites of Enzymes
Set type: metabolite
Association: protein-metabolite associations by manual literature curation
Measurement: association by literature curation

Genes (34):
- APOE (apolipoprotein E)
- MOGAT1 (monoacylglycerol O-acyltransferase 1)
- CETP (cholesteryl ester transfer protein)
- APOA4 (apolipoprotein A4)
- DGAT2 (diacylglycerol O-acyltransferase 2)
- MTTP (microsomal triglyceride transfer protein)
- APOA5 (apolipoprotein A5)
- APOC3 (apolipoprotein C3)
- PNPLA4 (patatin like domain 4, phospholipase and triacylglycerol lipase)
- PNPLA3 (patatin like domain 3, 1-acylglycerol-3-phosphate O-acyltransferase)
- CEL (carboxyl ester lipase)
- LPL (lipoprotein lipase)
- CD36 (CD36 molecule (CD36 blood group))
- DGAT1 (diacylglycerol O-acyltransferase 1)
- APOA1 (apolipoprotein A1)
- PNLIPRP1 (pancreatic lipase related protein 1)
- CPT2 (carnitine palmitoyltransferase 2)
- LIPC (lipase C, hepatic type)
- CPT1B (carnitine palmitoyltransferase 1B)
- PNLIP (pancreatic lipase)
- LIPA (lipase A, lysosomal acid type)
- LIPE (lipase E, hormone sensitive type)
- CES1 (carboxylesterase 1)
- P4HB (prolyl 4-hydroxylase subunit beta)
- LIPF (lipase F, gastric type)
- MOGAT2 (monoacylglycerol O-acyltransferase 2)
- MGLL (monoglyceride lipase)
- CPT1A (carnitine palmitoyltransferase 1A)
- PNLIPRP2 (pancreatic lipase related protein 2 (gene/pseudogene))
- LIPG (lipase G, endothelial type)
- PLB1 (phospholipase B1)
- SLC27A1 (solute carrier family 27 member 1)
- MOGAT3 (monoacylglycerol O-acyltransferase 3)
- APOB (apolipoprotein B)

Gene list: TG(20:4(8Z,11Z,14Z,17Z)/24:0/20:4(8Z,11Z,14Z,17Z))
Link: http://www.hmdb.ca/metabolites/HMDB55566
